# ssh1 translocon complex

Organism: Homo sapiens
Source: Harmonizome dataset COMPARTMENTS Text-mining Protein Localization Evidence Scores
Set type: cellular component
Association: protein-cellular component associations from automated text-mining of biomedical literature
Measurement: association by text-mining

A translocon complex that contains a core heterotrimer of alpha, beta and gamma subunits, and may contain additional proteins (translocon-associated proteins or TRAPs); in budding yeast the core proteins are Ssh1p, Sbh2p, and Sss1p. The Ssh1 translocon complex is involved in the cotranslational pathway of protein transport across the ER membrane, and recognizes proteins bearing strongly hydrophobic signal sequences. (Gene Ontology, GO_0071261)

Genes (1):
SEC61A1
